Organism: Canis lupus familiaris
Source: Gene Ontology annotations
Aspect: biological process
Evidence codes: IEA electronic annotation

Genes annotated directly (2):
- PGGT1B (protein geranylgeranyltransferase type I subunit beta): involved in, IEA
- RCE1 (Ras converting CAAX endopeptidase 1): involved in, IEA

Further genes annotated to more specific terms (1):
- ZMPSTE24 (zinc metallopeptidase STE24)

GO term: CAAX-box protein maturation
A series of specific posttranslational modifications to the CAAX box region of CAAX box proteins. CAAX box proteins are eukaryotic proteins that contain a CAAX motif where the C is a cysteine, the two A residues are aliphatic amino acids and the X can be one of several amino acids. The CAAX-box proteins undergo three sequential, enzymatic, post-translational modifications essential to their targeting: First, the proteins are prenylated by one of two prenyltransferases called farnesyltransferase and geranylgeranyltransferase-I. Prenylation results in the covalent attachment of either farnesyl or geranylgeranyl isoprenoid groups to the cysteine in the CAAX box motif. Prenylation is followed by proteolytic removal of the last three amino acids of the protein (AAX). Finally, the newly exposed carboxylate group of the isoprenylcysteine is methylated by an ER-associated prenyl-dependent carboxylmethyltransferase.
Identifier: GO:0080120
Parent terms: is a protein maturation
Child terms with annotated genes: CAAX-box protein processing (2)
